Phenotype: abolished protein degradation during cellular response to pheromone
Species: Schizosaccharomyces pombe
Database: PomBase single-locus phenotype annotations
Description: A cellular process phenotype in which protein degradation does not occur during a cellular response to a pheromone. Protein degradation, also known as protein catabolism, is any metabolic process that results in the destruction of the native, active configuration of a protein, with or without the hydrolysis of peptide bonds.
Identifier: FYPO:0006572
Synonyms: abolished protein breakdown during cellular response to pheromone; abolished protein catabolic process during cellular response to pheromone; abolished protein catabolism during cellular response to pheromone; protein degradation abolished during cellular response to pheromone
Parent terms: is a abnormal protein degradation

Genes whose perturbation gives this phenotype (1):
- rum1 (CDK inhibitor Rum1): rum1delta (deletion, Western blot assay) PMID:9614176
